coenzyme biosynthetic process (GO:0009108)
Danio rerio, FishEnrichr library GO Biological Process 2018

Set type: genes annotated to a Gene Ontology biological process

Genes (22):
- qdprb.2 (quinoid dihydropteridine reductase b, tandem duplicate 2)
- dcakd (dephospho-CoA kinase domain containing)
- lias (lipoic acid synthetase)
- gphna (gephyrin a)
- rfk (riboflavin kinase)
- tpk1 (thiamin pyrophosphokinase 1)
- qdpra (quinoid dihydropteridine reductase a)
- sprb (sepiapterin reductase b)
- atp5if1a (ATP synthase inhibitory factor subunit 1a)
- acot7 (acyl-CoA thioesterase 7)
- mthfs (5,10-methenyltetrahydrofolate synthetase (5-formyltetrahydrofolate cyclo-ligase))
- qdprb.1 (quinoid dihydropteridine reductase b, tandem duplicate 1)
- atp5if1b (ATP synthase inhibitory factor subunit 1b)
- mat2b (methionine adenosyltransferase 2 non-catalytic beta subunit methionine)
- gch1 (GTP cyclohydrolase 1)
- gphnb (gephyrin b)
- qdprb.4 (quinoid dihydropteridine reductase b, tandem duplicate 4)
- spra (sepiapterin reductase a)
- pnpo (pyridoxamine 5'-phosphate oxidase)
- gch2 (GTP cyclohydrolase 2)
- coasy (Coenzyme A synthase)
- mocs3 (molybdenum cofactor synthesis 3)
